Organism: Rattus norvegicus
Source: Gene Ontology annotations
Aspect: cellular component
Evidence codes: IBA biological aspect of ancestor; IDA direct assay; IEA electronic annotation; ISO sequence orthology; ISS sequence or structural similarity; TAS traceable author statement

Genes annotated directly (16):
- Cacna1g: part of, IBA
- Cacna1h: part of, IBA
- Cacna1i: part of, IBA
- Nalcn: part of, ISO
- Nalf1 (NALCN channel auxiliary factor 1): part of, IEA; ISO
- Scn11a: part of, IEA; IBA
- Scn1a: part of, IEA; IBA
- Scn1b: part of, IDA PMID:1375395; IDA PMID:28012039; IEA; IBA; 1 more
- Scn2a: part of, IDA PMID:24297919; IDA PMID:2442385; IEA; IBA
- Scn2b: part of, TAS PMID:8521473; ISS; IBA; IEA; 1 more
- Scn3a: part of, TAS PMID:14523090; IEA; IBA; ISO
- Scn4a: part of, IEA; ISS; IBA; ISO
- Scn4b: part of, ISS; IBA; ISO
- Scn5a: part of, IEA; ISS; IBA; ISO
- Unc79 (unc-79 subunit of NALCN channel complex): part of, ISO
- Unc80 (unc-80 subunit of NALCN channel complex): part of, ISO

Genes annotated directly: part of, IEA; IBA; ISO (4):
Scn10a, Scn3b, Scn8a, Scn9a

Shown not to apply (1):
- Scn7a: part of, IDA PMID:9001394

GO term: voltage-gated sodium channel complex
A sodium channel in a cell membrane whose opening is governed by the membrane potential.
Identifier: GO:0001518
Synonyms: voltage gated sodium channel complex; voltage-dependent sodium channel complex; voltage-sensitive sodium channel complex
Parent terms: is a sodium channel complex; is a plasma membrane protein complex
